Organism: Caenorhabditis elegans
Source: Alliance of Genome Resources disease annotations
Evidence codes: IEA electronic annotation

Associated genes (1):
- alr-1 (Homeobox ARX homolog alr-1): implicated via orthology, IEA based on arxa (Dre)

Disease: developmental and epileptic encephalopathy 1
A developmental and epileptic encephalopathy characterized by X-linked recessive inheritance of frequent tonic seizures or spasms beginning in infancy that has material basis in mutation in the ARX gene on chromosome Xp21.
Identifier: DOID:0080468
Synonyms: DEE1; early infantile epileptic encephalopathy 1; EIEE1; infantile epileptic-dyskinetic encephalopathy; ISSX1; X-linked infantile spasms
Parent terms: is a early infantile epileptic encephalopathy; is a X-linked recessive disease; is a developmental and epileptic encephalopathy
